bone disease
Homo sapiens, Harmonizome dataset DISEASES Experimental Gene-Disease Association Evidence Scores

A connective tissue disease that affects the structure or development of bone or causes an impairment of normal bone function. (Human Disease Ontology, DOID_0080001)

Set type: disease
Association: gene-disease associations by integrating evidence from experimental studies
Measurement: genetic association by data aggregation from genome-wide association and other genetic association studies

Genes (545):
SLC2A9, HLA-B, MICA, ABCG2, HLA-DRB1, NOTCH4, HLA-DQA1, PRRC2A, CFB, BRD2, OPTN, HLA-DOB, TNXB, ABHD16A, LY6G6F, GALNT3, HLA-C, PDZK1, HSPA1L, PRRT1, SLC17A3, FAM3C, MEPE, ERAP1, SLC22A11,
ATF6B, SLC44A4, LRP5, INHBC, CTNNB1, TRIM26, HROB, PBX2, FUBP3, RNF5, SKIC2, LBX1, JAG1, KCNMA1, TRIM46, KRTCAP2, SMG6, CIMIP6, EHMT2, WHR1, ARID5B, MAP4K2, AKAP11, IL23R, HNF4G,
HLF, A1CF, WNT4, CLCN7, AIF1, AXIN1, MPP7, SFMBT1, TRIM31, ATAT1, MARK3, HOXC6, HOXC4, VEGFA, NFKBIE, WNT16, DHH, RPS6KA5, TRIM40, PSMB9, PSORS1C1, C6orf47, IDUA, IGF1R, NEU1,
COLEC10, DNM3, ZFP57, AFF3, ADGRG6, ZNF99, PML, PLD4, TNFSF11, POU5F1, HLA-DPA1, SLC17A1, MICB, HLA-E, MEF2C, MUC21, IP6K3, TRIM15, OVOL1, WLS, UBE2Q2, HLA-A, GPR141, NME8, PSMB8,
ANXA3, PPP1R11, BAZ1B, KLHL42, PUS10, RPS12, LY6G5C, LEKR1, LTBR, KIF21B, MUCL3, SEM1, ATXN2, ANKRD55, IL2RA, DOT1L, RPP21, CCR6, R3HDM2, DCDC1, SOX9, RIN3, NRXN2, TMEM171, POLR1H,
TNPO3, MAPT, SUPT3H, SF1, GPATCH1, RUNX3, HLA-DPB1, CPED1, TNFRSF11B, INSIG2, HLA-DOA, DHX16, PDXDC1, C6orf15, BAG6, CSF2, HLA-G, TRHR, SPATA31F1, NFKBIL1, USF3, SPRED2, BCL2L15, PDE2A, REL,
CCSER2, NUP205, NFAT5, EDIL3, CPN1, TMEM263, HLA-DPB2, SFRP4, SGK1, MLN, RREB1, CCDC170, GCKR, PKDCC, ALDH7A1, HSD17B8, SLC22A12, ANAPC1, FMN2, ITPR3, ABCF1, CD40, ARHGAP1, AIRE, PRKAG2,
GNL3, RTKN2, GPANK1, ABCF2, CARMIL1, STC1, SLC16A9, B3GNT1, IER3, ATP8A1, CTLA4, CRHR1, BCAS3, GLYAT, SEC24B, C2orf69, WDFY4, PADI4, ORC4, SOST, HDAC5, ADAMTS18, TNF, MCF2L, ESR1,
OCA2, CCL27, SPTBN1, PTPN2, PHF19, KIFC1, CD83, UQCC2, LRRC18, ANO6, MLXIP, BAZ1A, RSPO3, CCL21, H2BC5, RAP1A, MACIR, MECOM, TREML4, PTPN22, ABT1, PSMA4, FAM107A, ZKSCAN4, MIMS1,
LIN7C, CNTFR, NFIA, C5, TBKBP1, SPSB1, DUS4L, CDSN, MCTP1, NKAPL, RIPOR2, COG5, ZSCAN26, HNF1A, ANTXR2, KIF5A, PPP1R10, PYGM, CDH12, CERS2, GALNT18, SLC25A43, INSR, BATF, TBC1D8,
SP7, RIT2, MALRD1, PPM1H, RAB14, MMEL1, TIMMDC1, GNL1, XKR9, CCNG2, TRPS1, QRICH2, MDGA2, ENOX1, CLSTN2, TRAF1, SLC7A1, APOM, OR2H1, COL11A2, NRG1, ADGRV1, ADPGK, NRXN1, JMJD1C,
SLC6A11, MAS1L, PTGER4, REEP3, CTIF, PGBD1, NR5A2, LTA, LOC401324, PLCL1, ZNF175, CPXM1, RPS18, ASB15, AGPAT5, OLIG3, SOX6, GDAP1, OSBPL1A, FAR1, PRKCH, PDS5A, PHACTR3, B4GALT1, GRHL2,
RNASET2, IL1R1, PAPOLA, STXBP6, N4BP1, H1-3, ZSCAN9, OTUD7A, ERC2, ETFA, CKAP5, FGF5, FRK, CLDN24, FAM169BP, BCOR, DLG2, ISG20, FADS2, PAX5, ETS1, FADS1, PCDH15, IBSP, CHL1,
MLLT3, NTN1, RCHY1, TOP2B, CYP4F22, DOK6, ZPBP2, FGFR2, CCDC162P, IL11RA, SNAPC4, PRICKLE1, LMX1A, TNFRSF11A, BICD1, PCM1, GABARAPL3, CEP128, CTNNBL1, CDH6, TGFBR3, CYP2C8, NGLY1, IL1RAP, SLC22A7,
KCNC2, OR13C8, GRIN2A, RBM38, CRIP3, SLC30A10, DDX39B, IL6R, ZNF165, PJA2, DDHD1, BTN2A1, VTCN1, CXCR4, ZKSCAN8, UBXN4, SLC10A2, PDE3A, NPY, HRH2, ARHGEF3, PRKN, BMS1, TBX5, LONRF2,
CTNNA3, TNFAIP3, LOC399716, IL2RB, ZNF518B, MC4R, TMEM182, CD247, GCH1, SMIM21, FRMD4B, CDH2, SLC17A2, PARP4, MGAT5, RPLP1, UMOD, USP2, STAT4, CAST, IL21R, TRIM27, UBE2E3, NRG3, SLC30A1,
CEP43, ARID1B, PIGN, HK2, CASKIN2, DAXX, RBMS3, PHACTR1, PLA2G4A, GAD1, MAP2K6, EGR2, TMPO, DCLRE1C, PLCB1, TBC1D5, CADM1, BMPR2, CTNNA2, CNTNAP4, TAPBP, CNTNAP2, VAMP1, BTN1A1, OR2B6,
POSTN, SHF, TMEM121, LEMD2, KLF7, KCNJ3, FTO, LACC1, UHRF2, KCNMB2, PRKCB, CACNG4, SCG2, SLC9A2, CDK6, DAB2, UBASH3A, MYO18B, OLFML3, PDK1, FGF14, PRL, KCNH8, UNC5C, OR5V1,
MAGI3, DNAI1, SLCO1C1, METTL6, ENHO, BLK, PLD5, MRPS31, SIGLEC6, UBR3, RBFOX2, R3HDM1, WDR1, IL12B, SHISA9, BLTP1, TENM2, BTN3A3, VSTM4, ZBTB38, ZRANB3, TAGAP, LCT, NCALD, TUT7,
HSPA13, SALL3, GPX3, SLC48A1, PAPOLG, PPP1R18, ZMYM4, SLC71A2, SULT1C3, ALPL, HMG20A, TRHDE, DSCAM, GSN, LINC03041, FOXO1, ADGRA1, GALC, SH2B3, SFTA2, HSPA14, TNR, TCOF1, PTPRJ, ZDBF2,
RAB3GAP1, KIAA1217, RELCH, DCSTAMP, PARD3B, ATE1, NRM, EMILIN2, SMC2, HLA-DMA, AHR, HSP90AA6P, ERBB4, SLC17A8, CDNF, ARHGAP26, EIF4E3, SAXO1, NYAP2, ETV5, CSF2RB, PTMAP5, RASSF8, FREM1, TBX20,
DACH1, CELF2, MMP16, HPSE2, SHKBP1, C9orf152, PHTF1, CD2, RSBN1, FAM135B, NPAT, YTHDC2, PADI2, CALCOCO1, PRSS16, PABPC4L, DEPDC5, GMPR, TMEM135, HLA-DQA2
